# autosomal recessive nonsyndromic deafness 98

Organism: Danio rerio
Source: Alliance of Genome Resources disease annotations
Evidence codes: IEA electronic annotation

An autosomal recessive nonsyndromic deafness that has material basis in mutation in the TSPEAR gene on chromosome 21q22.

Associated genes (2):
- tspeara (thrombospondin-type laminin G domain and EAR repeats a): implicated via orthology, IEA based on TSPEAR (Hsa)
- tspearb (thrombospondin-type laminin G domain and EAR repeats b): implicated via orthology, IEA based on TSPEAR (Hsa)

Identifier: DOID:0110540
Synonyms: autosomal recessive deafness 98; autosomal recessive nonsyndromic hearing loss 98; DFNB98
Parent terms: is a autosomal recessive nonsyndromic deafness
